# transcription export complex

Organism: Canis lupus familiaris
Source: Gene Ontology annotations
Aspect: cellular component
Evidence codes: IBA biological aspect of ancestor; IEA electronic annotation

The transcription export (TREX) complex couples transcription elongation by RNA polymerase II to mRNA export. The complex associates with the polymerase and travels with it along the length of the transcribed gene. TREX is composed of the THO transcription elongation complex as well as other proteins that couple THO to mRNA export proteins. The TREX complex is known to be found in a wide range of eukaryotes, including S. cerevisiae and metazoans.

Genes annotated directly (1):
- A0A8I3MJX0: part of, IBA; IEA

Genes annotated directly: part of, IEA (5):
CHTOP THOC6 THOC3 THOC7 THOC1

Further genes annotated to more specific terms (3):
- THOC5 (THO complex subunit 5)
- THOC2 (THO complex subunit 2)
- LOC102153616 (NACHT, LRR and PYD domains-containing protein 1b allele 5-like)

Identifier: GO:0000346
Synonyms: TREX complex
Parent terms: is a nuclear protein-containing complex
Child terms with annotated genes: THO complex part of transcription export complex (6)
